Mild postnatal growth retardation
Homo sapiens, Human Phenotype Ontology gene annotations

A mild degree of slow or limited growth after birth, being between two and three standard deviations below age- and sex-related norms.

Identifier: HP:0001530
Synonyms: Postnatal onset of mild growth retardation
Parent terms: is a Postnatal growth retardation

Genes with this phenotype in their diseases (17):
- ADAMTS3 (ADAM metallopeptidase with thrombospondin type 1 motif 3): Hennekam syndrome (ORPHA:2136, very frequent)
- ANKRD55 (ankyrin repeat domain 55): Rheumatoid factor-negative polyarticular juvenile idiopathic arthritis (ORPHA:85408, occasional)
- CCBE1 (collagen and calcium binding EGF domains 1): Hennekam syndrome (ORPHA:2136, very frequent); Hennekam lymphangiectasia-lymphedema syndrome 1 (OMIM:235510)
- CD247 (CD247 molecule): Rheumatoid factor-negative polyarticular juvenile idiopathic arthritis (ORPHA:85408, occasional)
- CDAN1 (codanin 1): anemia, congenital dyserythropoietic, type 1a (OMIM:224120)
- ERCC6 (ERCC excision repair 6, chromatin remodeling factor): Cockayne syndrome type 3 (ORPHA:90324, occasional)
- ERCC8 (ERCC excision repair 8, CSA ubiquitin ligase complex subunit): Cockayne syndrome type 3 (ORPHA:90324, occasional)
- FAT4 (FAT atypical cadherin 4): Hennekam syndrome (ORPHA:2136, very frequent)
- IGFALS (insulin like growth factor binding protein acid labile subunit): short stature due to primary acid-labile subunit deficiency (OMIM:615961)
- IL2RA (interleukin 2 receptor subunit alpha): Rheumatoid factor-negative polyarticular juvenile idiopathic arthritis (ORPHA:85408, occasional)
- IL2RB (interleukin 2 receptor subunit beta): Rheumatoid factor-negative polyarticular juvenile idiopathic arthritis (ORPHA:85408, occasional)
- PRKAR1A (protein kinase cAMP-dependent type I regulatory subunit alpha): Acrodysostosis 1 with or without hormone resistance (OMIM:101800)
- PTPN2 (protein tyrosine phosphatase non-receptor type 2): Rheumatoid factor-negative polyarticular juvenile idiopathic arthritis (ORPHA:85408, occasional)
- PTPN22 (protein tyrosine phosphatase non-receptor type 22): Rheumatoid factor-negative polyarticular juvenile idiopathic arthritis (ORPHA:85408, occasional)
- PTRH2 (peptidyl-tRNA hydrolase 2): Infantile multisystem neurologic-endocrine-pancreatic disease (ORPHA:456312, frequent)
- STAT4 (signal transducer and activator of transcription 4): Rheumatoid factor-negative polyarticular juvenile idiopathic arthritis (ORPHA:85408, occasional)
- THRB (thyroid hormone receptor beta): Resistance to thyroid hormone due to a mutation in thyroid hormone receptor beta (ORPHA:566243, occasional)
